Liddle syndrome
Xenopus laevis, Alliance of Genome Resources disease annotations

A renal tubular transport disease that is characterized by hypertension and hypokalemia caused by dysregulation of epithelial sodium channels causing over expression of the channel.

Identifier: DOID:0050477
Synonyms: Liddle's syndrome; LIDLS; pseudoaldosteronism
Parent terms: is a syndrome; is a renal tubular transport disease
Evidence codes: IEA electronic annotation

Associated genes (6):
- scnn1b.S (sodium channel, non voltage gated 1 beta subunit S homeolog): implicated via orthology, IEA based on SCNN1B (Hsa)
- scnn1g.S (sodium channel, non voltage gated 1 gamma subunit S homeolog): implicated via orthology, IEA based on SCNN1G (Hsa)
- scnn1g.L (sodium channel, non voltage gated 1 gamma subunit L homeolog): implicated via orthology, IEA based on SCNN1G (Hsa)
- scnn1a.S (sodium channel, non voltage gated 1 alpha subunit S homeolog): implicated via orthology, IEA based on SCNN1A (Hsa)
- scnn1b.L (sodium channel, non voltage gated 1 beta subunit L homeolog): implicated via orthology, IEA based on SCNN1B (Hsa)
- scnn1a.L (sodium channel, non voltage gated 1 alpha subunit L homeolog): implicated via orthology, IEA based on SCNN1A (Hsa)
